arterial tortuosity syndrome
Xenopus tropicalis, Alliance of Genome Resources disease annotations

A connective tissue disease that is characterized by elongation and generalized tortuosity of the major arteries including the aorta.

Identifier: DOID:0050645
Synonyms: arterial tortuosity; ATS; SLC2A10-RELATED CONDITION
Parent terms: is a syndrome; is a connective tissue disease; is a Vascular Malformations; is a Joint Instability; is a Genetic Skin Diseases
Evidence codes: IEA electronic annotation

Associated genes (3):
- slc2a10 (solute carrier family 2 (facilitated glucose transporter), member 10): implicated via orthology, IEA based on SLC2A10 (Hsa), Slc2a10 (Mmu)
- mus81 (MUS81 structure-specific endonuclease subunit): implicated via orthology, IEA based on Mus81 (Mmu)
- efemp2 (EGF containing fibulin extracellular matrix protein 2): implicated via orthology, IEA based on EFEMP2 (Hsa)
